Organism: Homo sapiens
Source: Enrichr library Tabula Sapiens
Set type: marker genes of a cell type
Resource: https://tabula-sapiens-portal.ds.czbiohub.org/

Genes (99):
- ACTG1 (actin gamma 1)
- ANXA1 (annexin A1)
- B2M (beta-2-microglobulin)
- EEF1A1 (eukaryotic translation elongation factor 1 alpha 1)
- EEF1B2 (eukaryotic translation elongation factor 1 beta 2)
- EEF2 (eukaryotic translation elongation factor 2)
- EIF1 (eukaryotic translation initiation factor 1)
- FAU (FAU ubiquitin like and ribosomal protein S30 fusion)
- FTH1 (ferritin heavy chain 1)
- FTL (ferritin light chain)
- GAPDH (glyceraldehyde-3-phosphate dehydrogenase)
- H3-3B (H3.3 histone B)
- HSP90AB1 (heat shock protein 90 alpha family class B member 1)
- JUND (JunD proto-oncogene, AP-1 transcription factor subunit)
- MT-ATP6 (mitochondrially encoded ATP synthase 6)
- MT-CO1 (mitochondrially encoded cytochrome c oxidase I)
- MT-CO2 (mitochondrially encoded cytochrome c oxidase II)
- MT-CO3 (mitochondrially encoded cytochrome c oxidase III)
- MT-CYB (mitochondrially encoded cytochrome b)
- MT-ND1 (mitochondrially encoded NADH dehydrogenase 1)
- MT-ND2 (mitochondrially encoded NADH dehydrogenase 2)
- MT-ND3 (mitochondrially encoded NADH dehydrogenase 3)
- MT-ND4 (mitochondrially encoded NADH dehydrogenase 4)
- MT-ND5 (mitochondrially encoded NADH dehydrogenase 5)
- NACA (nascent polypeptide associated complex subunit alpha)
- NPM1 (nucleophosmin 1)
- PTMA (prothymosin alpha)
- RACK1 (receptor for activated C kinase 1)
- RPL10A (ribosomal protein L10a)
- RPL11 (ribosomal protein L11)
- RPL12 (ribosomal protein L12)
- RPL13A (ribosomal protein L13a)
- RPL14 (ribosomal protein L14)
- RPL15 (ribosomal protein L15)
- RPL18 (ribosomal protein L18)
- RPL18A (ribosomal protein L18a)
- RPL19 (ribosomal protein L19)
- RPL21 (ribosomal protein L21)
- RPL22 (ribosomal protein L22)
- RPL23A (ribosomal protein L23a)
- RPL26 (ribosomal protein L26)
- RPL27 (ribosomal protein L27)
- RPL27A (ribosomal protein L27a)
- RPL28 (ribosomal protein L28)
- RPL29 (ribosomal protein L29)
- RPL3 (ribosomal protein L3)
- RPL30 (ribosomal protein L30)
- RPL31 (ribosomal protein L31)
- RPL32 (ribosomal protein L32)
- RPL34 (ribosomal protein L34)
- RPL35 (ribosomal protein L35)
- RPL35A (ribosomal protein L35a)
- RPL36 (ribosomal protein L36)
- RPL37 (ribosomal protein L37)
- RPL37A (ribosomal protein L37a)
- RPL38 (ribosomal protein L38)
- RPL39 (ribosomal protein L39)
- RPL41 (ribosomal protein L41)
- RPL5 (ribosomal protein L5)
- RPL6 (ribosomal protein L6)
- RPL7 (ribosomal protein L7)
- RPL7A (ribosomal protein L7a)
- RPL8 (ribosomal protein L8)
- RPL9 (ribosomal protein L9)
- RPLP0 (ribosomal protein lateral stalk subunit P0)
- RPLP1 (ribosomal protein lateral stalk subunit P1)
- RPLP2 (ribosomal protein lateral stalk subunit P2)
- RPS10 (ribosomal protein S10)
- RPS11 (ribosomal protein S11)
- RPS13 (ribosomal protein S13)
- RPS14 (ribosomal protein S14)
- RPS15 (ribosomal protein S15)
- RPS15A (ribosomal protein S15a)
- RPS16 (ribosomal protein S16)
- RPS18 (ribosomal protein S18)
- RPS19 (ribosomal protein S19)
- RPS2 (ribosomal protein S2)
- RPS20 (ribosomal protein S20)
- RPS21 (ribosomal protein S21)
- RPS23 (ribosomal protein S23)
- RPS24 (ribosomal protein S24)
- RPS25 (ribosomal protein S25)
- RPS27 (ribosomal protein S27)
- RPS27A (ribosomal protein S27a)
- RPS28 (ribosomal protein S28)
- RPS29 (ribosomal protein S29)
- RPS3 (ribosomal protein S3)
- RPS3A (ribosomal protein S3A)
- RPS4X (ribosomal protein S4 X-linked)
- RPS5 (ribosomal protein S5)
- RPS6 (ribosomal protein S6)
- RPS7 (ribosomal protein S7)
- RPS8 (ribosomal protein S8)
- RPS9 (ribosomal protein S9)
- RPSA (ribosomal protein SA)
- TMSB4X (thymosin beta 4 X-linked)
- TPT1 (tumor protein, translationally-controlled 1)
- UBA52 (ubiquitin A-52 residue ribosomal protein fusion product 1)
- VIM (vimentin)

Set: Blood-cd141-positive Myeloid Dendritic Cell
